Organism: Homo sapiens
Source: ChEA3 tissue library, liver
Content: genes co-expressed with the factor in samples of this tissue

Co-expressed genes (300):
CHST6, ZBTB8B, SAG, RP11-307A17.2, ZNF891, DISP2, ZNF793, RPS6KA5, TSPAN10, LRRC74B, CHST12, ZNF383, RP11-586D19.1, SLC35E3, ZNF382, CTD-2521M24.4, ATCAY, EFCAB11, NPFFR1, BCAS4, ZNF506, DRAXIN, ZNF101, RP11-124D2.7, MDS2,
MGAT4C, ZNF99, TLCD3B, RP11-648O15.1, AC073065.3, ZNF556, RBM22P2, CFAP92, RP11-10O17.1, ACOT11, XKR4, ZNF554, SRGAP3, MRPS17P1, NMNAT1, YIPF4, RP11-229P13.2, RP11-809N15.3, OR7D2, ZNF713, SLC24A4, FAM227A, C2orf81, MRLN, ZNF665,
PDZD7, CYP4F8, RP11-153M7.3, ELOCP33, TERB1, DLEU1, RP11-58E21.1, ZNF766, ZNF829, SVOP, MORN3, SLC9A4, TMEM236, KIAA2012, ZNF26, ZNF347, ZBTB8A, CCDC122, AC156455.2, CCDC30, NEK5, ZNF774, KIR3DX1, NOS1, HNRNPA1P54,
ZNF716, RP11-169L17.3, HMGB1P39, OPRD1, IZUMO2, MCF2L2, MOBP, CTD-2026D20.3, SLC26A8, SLC36A2, RP11-111M22.2, ASB18, OPHN1, DOCK8-AS1, RP11-804M7.1, C4orf36, ZNF283, RP11-153I24.5, TCF23, FAM221A, GUSBP2, CTRC, AC016712.1, MTCO1P25, KCNA7,
PCDH11X, DNAAF1, P2RX5-TAX1BP3, XKR5, AC110926.4, ZBTB25, KCNMB1, GSG1, CDH8, DDX25, AP006285.1, AP006285.2, LRRD1, ADGRD2, MTRFR, HTN1, RP5-1000K24.2, ORC4, AL049794.1, AC009967.3, HLA-L, ZIM3, TMEM191C, GRAMD4P3, ZNF492,
ATP1A4, PPP5D1P, ACBD7, RP11-15G8.1, ZNF345, RP11-2I17.1, RP11-308D16.2, C1orf167, ZNF969P, RPS20P22, LRRC57, C2orf92, HINFP, ZNF726, RP5-961K14.2, RP11-77H9.1, OLA1P3, CFAP251, AC025335.1, GYG2P1, SLITRK5, REXO1L1P, CACNG8, LRRC36, CFAP97D1,
DFFB, ZNF490, PCDHA9, RP11-570L14.1, RP11-624J6.2, ZNF527, CTD-2554C21.2, HELB, MTND4P30, AC017081.1, AC017081.3, DNAL1, DUSP28, KPNA5, RP11-252A24.2, RP11-386I23.1, ADCY2, RP11-226E21.4, LDHAL6CP, SLC52A1, KCNC4, ZNF483, ZNF519, GSTO2, TMEM213,
CLEC3A, RP11-270M14.1, PLEKHD1, WDR93, PNLIPRP1, SPINK9, CACNA1D, EYS, CYSLTR1, ADAMTS7P4, PAX5, MYT1L, SLC24A2, TBC1D8B, CSPG4P12, ZC3H11D, WDR31, RPS6P20, RP11-849H4.2, CICP27, KIF6, WTIP, AK9, ODF2L, AC074019.2,
RP11-551L14.4, ATP9B, SENP8, RASEF, SLC71A3P, ASTN2, CCDC157, ZNF566, SPC25, TSLIG3C, GEMIN6, RBFOX3, UBE2Q2P1, USP8, PIGBOS1, PMCHL1, SCAND2P, WDPCP, ZNF8, YWHAQP5, SHISA9, TMEM212, PHKG1, RP5-1063M23.3, AC010287.1,
ZNF440, RASGRP3, LRRTM4, CCR4, FAM74A4, IGHVII-30-43, RP4-701O16.5, TCEANC2, LASP1NB, GPR37L1, CH17-472G23.2, IQANK1, SMAD2, MAPKAPK5, PCDHGA8, PLEKHA3, CYB5R5, KLHL33, RNFT2, SSTR2, FRG1HP, PIAS2, RP11-646I6.3, GABPB2, ATAD3C,
HMGN2P46, MTO1, AC005281.1, ZNF200, RP11-483G21.3, TPTE2P2, MEIOC, PIGL, AP4S1, FAM241A, RP11-52B19.10, HAP1, GLB1L3, SCRG1, ZC3H12D, RNF222, DMC1, NOTO, FSIP2, ADAMTSL3, NIBAN3, RP11-402K9.1, RP11-390M11.1, CROCCP3, ZNF333,
PARP15, PCBD2, RAD51D, DPY19L2P2, SLC7A14, LINC02210, WDR17, PKD1L2, EFCAB3, TRIM13, NEDD4, RP11-617J18.1, MYL10, IZUMO1, ARL17B, ASB3, ZNF19, MIPOL1, AC004813.1, ZNF674, BNIP3P28, RP11-339B9.1, TSSC2, DAAM1, RP11-382D8.5

Transcription factor: NANOG (Nanog homeobox)
